Organism: Homo sapiens
Source: Harmonizome dataset GO Molecular Function Annotations 2015
Set type: molecular function

Genes (9):
- AATF (apoptosis antagonizing transcription factor)
- ATF4 (activating transcription factor 4)
- CRX (cone-rod homeobox)
- DAPK3 (death associated protein kinase 3)
- DDIT3 (DNA damage inducible transcript 3)
- ERC1 (ELKS/RAB6-interacting/CAST family member 1)
- MRTFA (myocardin related transcription factor A)
- NRL (neural retina leucine zipper)
- PAWR (pro-apoptotic WT1 regulator)

Set: leucine zipper domain binding
Interacting selectively and non-covalently with a leucine zipper domain, a protein secondary structure exhibiting a periodic repetition of leucine residues at every seventh position over a distance covering eight helical turns. (Gene Ontology, GO_0043522)
Link: http://amigo.geneontology.org/amigo/term/GO:0043522
